GO term: regulation of norepinephrine uptake
Species: Rattus norvegicus
Database: Gene Ontology annotations
Description: Any process that modulates the frequency, rate or extent of the directed movement of the neurotransmitter norepinephrine into a cell.
Identifier: GO:0051621
Synonyms: regulation of levarterenol uptake; regulation of noradrenaline uptake; regulation of norepinephrine import
Parent terms: is a regulation of transport
Regulates: regulates norepinephrine uptake
Child terms with annotated genes: negative regulation of norepinephrine uptake (1)
Aspect: biological process
Evidence codes: IEA electronic annotation; IGI genetic interaction; IMP mutant phenotype; ISO sequence orthology

Genes annotated directly (2):
- Actb (actin, beta): involved in, IGI with UniProtKB:P37840 (part of regulation of transmembrane transporter activity; occurs in neuron; occurs in locus ceruleus) PMID:18331289; IMP (part of regulation of transmembrane transporter activity; occurs in neuron; occurs in frontal cortex) PMID:18331289; ISO
- Snca (synuclein alpha): involved in, IEA; ISO
